Organism: Homo sapiens
Source: ChEA3 tissue library, lung
Content: genes co-expressed with the factor in samples of this tissue

Co-expressed genes (300):
SYBU, ARFGEF3, PFKFB2, USP54, SNX30, ALOX15B, TMPRSS2, SNX25, SLC19A2, PPP1R13B, UNC13B, SGMS2, MFSD2A, TMEM163, NAPSA, SLC26A9, AHCYL2, GOLGA2P7, CYP2B7P, PLA2G4F, ATP1A1, TACC2, CCT8P1, LRRK2, DUOXA1,
PRR15L, PARM1, TTC39A, ZNF385B, FAM184A, ABCA3, IL6R, PIP5K1B, FAM13A, DUOX1, RHOBTB2, MUC1, IL20RA, FAM20A, SDC4, ROS1, LGI3, ANKRD6, PLXNA2, CRTAC1, RNF145, CACNA2D2, SFTA3, SLC27A3, LRP2,
HOXD1, NEDD4L, RASD1, PIGA, CYP4Z1, FHDC1, CTSH, SELENBP1, ZFAND5, ATP11A, CASZ1, ACADL, CSPG4P10, TCIM, LRIG1, FMO5, NEDD9, ERRFI1, HOPX, SLC46A2, CAMSAP3, INSR, ITPR3, SACK1E, LTO1P1,
MAOA, SEMA4A, LONRF3, FCHO2, GAREM1, ATP13A4, MICAL2, LNX2, GRAMD4, TRIB1, SFTPD, PIGR, CPAMD8, BICDL2, MYO5C, GSTA4, MCCC1, AKAP13, KLF5, IRX2, SDR16C5, LPCAT1, MAGI3, SLC22A31, RTN4RL1,
ESRP2, MPZL2, HLF, ATP8A1, ARHGEF5, MPP7, DOCK9, CDKL2, SLCO4C1, SLC34A2, LRRC52, CD46, CXCL17, EHF, IRX5, PTPN13, ATP2C2, SLC15A2, CAPN8, STEAP4, C2, ITGB6, GOLGA2P10, CRY2, ITPKC,
TMEM63B, ATF3, MEGF6, ESYT3, PER1, ERBB3, ANK3, FLRT3, KIDINS220, MRPL42P2, RHOB, NR3C2, TMEM125, SLC22A23, SFTA2, CMAHP, TAPT1, PATJ, SUSD2, CPB2, KCNK5, MLPH, CRACR2B, SESTD1, AQP3,
ETS2, CADPS2, EPB41L5, AUTS2, TCEA3, IQCN, CTAGE4, FNIP2, TMEM63A, KIAA0319L, SYNDIG1L, WSB1, THNSL2, SORBS2, GPD1L, DMBT1, SLC22A3, RP11-203P23.2, GPR160, ARC, RAP1GAP, RASGRF1, ZDHHC21, SECISBP2L, ELF5,
PLEKHA7, JUN, OCLN, MMP28, LAMP3, CAMK1D, PLCH1, ITGA9, VWA2, ADGRV1, MYO1D, ELAPOR1, COBLL1, ELAPOR2, ARHGEF34P, B4GALNT3, EZR, MAP3K6, CYB5A, STAT3, SLC11A2, B3GNT8, CYP4X1, ARHGEF38, PRSS8,
SLPI, MALL, MEGF9, RAB17, NUDT16, ST3GAL5, RGL2, AXIN2, HIPK3, FOSB, PRDM16, NKX2-1, ICAM4, HSD17B4, RUNX1, DDR1, PDZD2, PNPLA7, TIPARP, PPP4R1, PAN2, F11, CASD1, IL17RE, LRP2BP,
GSAP, WIF1, ADGRF5, SCNN1A, AGR3, MYO6, RALGAPA2, BRD2, MAPK13, C1orf116, ALDH5A1, KANSL1L, CYP4Z2P, RP5-1187M17.10, PEBP4, SHROOM3, SPRY4, CACHD1, SCN1A, ABCC6, TMEM87A, SLC12A7, RBM47, TARBP1, TXNDC11,
IL34, KIAA1671, JMJD7-PLA2G4B, MBIP, SCTR, PCP4L1, CNKSR1, ATL2, MERTK, NR0B2, SCNN1G, RANBP9, KCNS3, WWP2, PRODH, KNDC1, RAPH1, ID4, BRAF, EDEM1, CDS1, PLXNB1, DHCR24, SHANK2, KDM7A,
FAM181A, WWC3, MYBPHL, NEIL1, LPIN2, RGL3, NEBL, NPR1, HOOK1, SCNN1B, ARSD, NOD1, C4A, BAIAP2, RALGPS1, MYLIP, REV1, HPN, CLIC6, CFTR, MUC15, ANKRD65, FAAH, SORCS2, ACSS3

Transcription factor: TFCP2L1 (transcription factor CP2 like 1)
